Transcription factor: IRX5 (iroquois homeobox 5)
Species: Homo sapiens
Database: ChEA3 tissue library, all tissues
Content: genes co-expressed with the factor in samples of this tissue

Co-expressed genes (300):
IRX3, GATA3, HID1, EPN3, ALDH3B2, PTCHD3P2, HOXC13, IRX2-DT, FOXA1, SPDEF, ESRP2, DDR1, XBP1, ESR1, APPBP2, STARD10, RGL2, TRPS1, BCAS3, IRX1, CASKIN2, IRX2, AKT1, GRHL2, PPDPF,
RTN4RL1, KRT8, TMEM132A, DLGAP4, ZBTB42, HOXC11, MANEAL, SLC2A4RG, NHSL3, TXNL4A, LLGL2, CYB561, HSPB1, CBX4, SLC39A6, SACK1H, RHPN1, IQANK1, TBC1D9, SOX3, BCL2L12, EFHD1, EPHB3, JUP, CLCA3P,
MLPH, MVK, ARHGAP39, RBBP8NL, CREB3L4, FOXP4, IGSF3, TRIM37, CLDN4, CELSR1, CAMSAP3, CNOT12, CTD-2218G20.1, ZNF853, BICDL2, WBP1, PROM2, CELSR2, SEMA3F, POU2F2, CENPB, HES4, DLG5, RP11-768G7.1, SMARCD2,
CRIP2, RP11-210H10__A.1, PTPRF, SSH3, TFF1, SLC9A2, TFAP2A, CACNG4, GFRA1, ANXA9, EVPL, C11orf91, SCRIB, SREBF1, RP11-283C24.2, MTA1, PRLR, GREB1, CDH1, TLX3, RP11-325O24.5, KRT19, MAP6, TINCR, GIPC1,
CDC42BPG, NECTIN4, IRS1, PPP1R16A, NHERF1, PIK3R2, LSM14B, NHERF2, EMP2, PWWP2B, PLXNA3, ZNF768, FKBP4, CRACR2B, ZNF703, ZNF217, CBX8, RHOB, EFNA3, MUC1, KRT18, DLG3, ERBB3, SEMA4C, PEA15,
LMX1B, SAPCD2, AZGP1, GSE1, PLXNB2, NOTCH3, SOX1, PIK3R3, ANKRD13B, TFAP2C, SPINT1, BCAM, MYO5C, GNB2, CYP4F23P, CLDN3, VIRMA, MEX3A, PRSS22, DEGS2, RHBDF1, N4BP3, CTC-512J12.7, PPP1R13L, TTC39A,
CACNB3, PLXNB1, IFT27, EVI5L, LGI2, CUEDC1, FAM171A2, ADCY6, ZNF205, RP11-10K17.3, ABCC11, IER5L, SH3GLB2, NR2F2, RP1-200G19.1, GNAS, RHOD, SEMA5B, CYP4Z2P, COX6C, LDOC1, IQCE, TNRC18, FAM20B, GALNT6,
ELF5, IGHVII-30-43, CEP170B, SULF2, SYTL2, CANT1, PKP3, JPT2, SEMA3C, MAGEF1, DOK7, NCBP2AS2, ZSCAN18, EPS8L1, ABHD17C, THBS3, WWC1, TACSTD2, LURAP1L, TSPAN13, RAB25, PGAP6, NPDC1, CASZ1, CORO1B,
TMEM94, SHISA3, SOX12, RP11-366M4.17, CC2D1A, RP11-49P4.7, ARHGAP33, ZNF618, ADAM15, EEF1A2, TJP3, KRT18P52, CRABP2, G6PD, TRAF4, FGFR3, DTX3, SIX5, GTF2IRD1P1, MIDN, APH1A, SGSM2, SCUBE2, FBXL19, RAB1B,
PTOV1, IGSF9, RP11-40A7.2, USP32, HDGF, NCOA3, ZNF428, PTMS, NPEPL1, LRATD2, ARHGAP35, PLEKHH3, NOL3, PLPPR3, LZTS2, CTXN1, CACNA1H, AP000343.1, RNF187, PCGF2, MGP, RMND5B, KCNK15, NCKAP5, ST14,
PYDC1, ZNF598, REPIN1, LRRC45, BAG3, FXR2, FOXI1, FASN, TBC1D9B, PLEKHA6, CNIH2, RPS6KB1, BCL9L, BASP1, STC2, NPAS3, FBF1, ABCA12, MBTPS1, RARG, IRX4, GRINA, MTCL2, SLC25A10, METRN,
SEZ6L2, TBX2, CITED4, ABCA3, PSMD6, MARCKSL1, RHOV, ECI1, TMPRSS13, FOXO6, PAK2, CSDE1, SMARCA4, EPHB4, SLC25A29, GPSM1, STK3, B4GALNT4, BNIPL, COX7BP1, PPFIA3, ERBB2, ANKRD9, MEX3D, DYNLL2
